# TFAP2 (AP-2) family regulates transcription of growth factors and their receptors

Organism: Rattus norvegicus
Source: Reactome, Enrichment Map gene sets
Note: members projected from human orthologs

Genes (4):
Atad2, Cga, Esr1, Lhb

Identifier: R-RNO-8866910.1
